# CEBPZ (CCAAT enhancer binding protein zeta)

Organism: Homo sapiens
Source: ChEA3 tissue library, osteoblast
Content: genes co-expressed with the factor in samples of this tissue

Co-expressed genes (300):
UTP11, SNRPD1, RPL7, METAP2, MRPL42, CWC27, SNRPF, MRPS18C, ELOC, ANP32A, RAD51C, RPS12, SUMO1, HSPE1, PSMC3IP, UPF3B, PAIP2B, BCCIP, FBXO48, SSBP1, EIF3M, HMGN5, TCEAL2, LLPH, CMC2,
SELENOK, RPL26, MOCS2, CCDC34, WDR43, LCN8, SMIM10L1, WDR74, RND1, GPATCH4, RPS24, ESF1, SKA2, PCNPP2, OR1X1P, MRPS28, ACSL6, OR4C3, EEF1E1, MTHFD2L, NUDCD2, SNRPE, ZNF354B, CIAO2A, TMBIM7P,
HNRNPH3, SUB1, SAP18, GEMIN6, CCDC59, RRP8, NDUFAF6, GXYLT1, SREK1IP1, NSA2, SEC14L3, TATDN1, LSM5, GTF2A2, BTBD17, MRPS17, RP11-572P18.1, PSMA4, AC131263.1, TMA7, PCLAF, MS4A10, RPL37, FOXA2, BCAS2,
AC093826.1, COA8, SLIRP, AC092933.4, RPS27A, NDUFB6, CTB-159G17.3, ARHGAP11A, CDH12, PDCD5, ZNF157, COX6C, MRPL13, RHBG, PRAMEF7, MRPS33, CACYBP, CCNC, EFCAB11, NET1, ENY2, ZRSR2, LSM3, ZNF3, MCMDC2,
SNRPG, MFAP1, NOP58, SNF8, SEM1, MAS1, SPIB, BPIFA2, RAB13, CCL5, CDKN3, GTF2F2, TUBD1, AC012314.1, AC012314.2, AC012314.3, AC012314.4, AC012314.5, AC012314.6, PSMA3, RPS20, PDCD6IPP2, RPS23, FMC1, COX6B2,
PDCD2, OARD1, COX7B, ZNF326, CTRC, RPL23, POLR2K, NSG1, GCSH, SF3B6, MRPL47, CMSS1, RP11-66N5.2, RPS19, MRPL48, COX7C, OLA1P2, NDUFA6, RASSF3, ASPHD1, PSMG4, MARVELD3, TSR2, CDC26, ZC3H8,
RBIS, EXOSC3, EIF5B, IK, HINT3, GPR82, RPS15A, RPL36AL, MRPL33, NUDT1, RBX1, GPN3, PIN4, SLC22A6, ATP5F1E, ATP5MJ, SPC25, RPL39, COX16, SNRPD3, HNRNPA1L3, HRAS, RUMY1, IFT25, CCDC167,
DPY30, SEC11A, H2AC25, SYF2, MIX23, NDUFAB1, TAF3, BOLA3, LRRC75A, SLC25A53, MRPL51, COX7A2, C9orf85, PFDN6, C1orf115, CA14, DRC8, CHCHD7, FKBP3, ATP5MK, CREB3L3, RPL30, TMEM126A, IGHG1, CNBP,
NDUFB8, CCDC148, RPL17, HLA-V, ROMO1, RPL32, GRAP2, MRPL57, RPS27, SLC25A33, RP11-390M11.1, HYAL4, RPS19BP1, UQCRB, RPL22L1, DGCR6L, CSKMT, POLB, UBL5, DNTTIP2, MCTS1, RBM34, MTRES1, RPL41, MRPL18,
HIRIP3, RWDD1, C12orf57, RPS17, CCDC88B, NDUFS4, ANP32E, ATP5PO, CRYBB2P1, C22orf39, BBLN, ATP5PF, RPL34, MRPL1, RPS2, PSMA2, KCNJ6, DBIL5P, MRPL40, RP11-58E21.1, KLF17, RBM47, MYL6B, NDUFS5, PFDN4,
DBI, METTL5, CCDC13, TIPIN, NSMCE2, MRPL14, SPATA31D4, UBE2E1, PSMD9, PECAM1, RPL31, KGD4, FSD2, LRG1, TIMM9, CENPW, KIAA1210, TMEM14B, CENPQ, SCRT2, MAIP1, NDUFA1, UBE2T, MED6, MAGOHB,
HNRNPA3, PIWIL3, MEIOC, HSBP1, BLOC1S1, AAMDC, CSF2RA, MRPL27, XKR9, ASRGL1, MRPS22, ACP1, CCDC51, RPUSD4, PPIAL4G, RP11-467J12.4, COX6B1, ECEL1P1, AC243687.1, ELOB, IFT54, NUDT15, C8orf88, C1orf210, NDUFA7
